Organism: Homo sapiens
Source: DisGeNET, all sources
Class: Sign or Symptom

Score below 0.1, mostly text-mined (18):
- TNF (tumor necrosis factor)
- WDHD1 (WD repeat and HMG-box DNA binding protein 1)
- ERGIC1 (endoplasmic reticulum-golgi intermediate compartment 1)
- ATM (ATM serine/threonine kinase)
- CYP2C19 (cytochrome P450 family 2 subfamily C member 19)
- GAST (gastrin)
- GALNS (galactosamine (N-acetyl)-6-sulfatase)
- HLA-C (major histocompatibility complex, class I, C)
- IL6 (interleukin 6)
- OTC (ornithine transcarbamylase)
- POLA1 (DNA polymerase alpha 1, catalytic subunit)
- SMN1 (survival of motor neuron 1, telomeric)
- SMN2 (survival of motor neuron 2, centromeric)
- SFI1 (SFI1 centrin binding protein)
- CNOT1 (CCR4-NOT transcription complex subunit 1)
- TLR9 (toll like receptor 9)
- PAGR1 (PAXIP1 associated glutamate rich protein 1)
- BATF2 (basic leucine zipper ATF-like transcription factor 2)

Disease: Sore Throat
UMLS: C0242429
